Organism: Xenopus laevis
Source: Gene Ontology annotations
Aspect: biological process
Evidence codes: ISS sequence or structural similarity

Genes annotated directly: acts upstream of or within, ISS (5):
- blm.S (Bloom syndrome RecQ like helicase S homeolog)
- dna2.S (DNA replication helicase/nuclease 2 S homeolog)
- rad50.S (RAD50 homolog, double strand break repair protein S homeolog)
- rad50.L (RAD50 homolog, double strand break repair protein L homeolog)
- nbn.L (nibrin L homeolog)

Further genes annotated to more specific terms (2):
rad52.S, rnf138.S

GO term: DNA double-strand break processing
The 5' to 3' exonucleolytic resection of the DNA at the site of the break to form a 3' single-strand DNA overhang.
Identifier: GO:0000729
Parent terms: is a DNA metabolic process; part of double-strand break repair
Child terms with annotated genes: DNA double-strand break processing involved in repair via single-strand annealing (2)
